Gene set: 18508997-Table4b
Species: Homo sapiens
Database: Harmonizome dataset GeneSigDB Published Gene Signatures
Study: PMID:18508997
Link: http://genesigdb.org/genesigdb/signaturedetail.jsp?signatureId=18508997-Table4b
Set type: PubMedID
Association: gene-PubMedID associations by PubMedID of publication reporting gene signature
Measurement: association by data aggregation

Genes (12):
ARPC4, C1QTNF7, CLDN18, DLD, GRK3, NCOA5, SBNO1, SRPK2, TAF1B, TXK, ZNF331, ZNF677
